PRPSAP2
Homo sapiens, miEAA, NPInter mature

microRNAs (2):
hsa-miR-33b-3p hsa-miR-452-3p
